IL7R
Homo sapiens, miEAA, miRTarBase mature

microRNAs (22):
hsa-miR-3924, hsa-miR-3199, hsa-miR-190a-5p, hsa-miR-4505, hsa-miR-4474-3p, hsa-miR-3682-3p, hsa-miR-889-5p, hsa-miR-4430, hsa-miR-26b-5p, hsa-miR-190b-5p, hsa-miR-6842-3p, hsa-miR-377-3p, hsa-miR-32-3p, hsa-miR-5787, hsa-miR-6131, hsa-miR-942-3p, hsa-miR-365b-5p, hsa-miR-4775, hsa-miR-1228-3p, hsa-miR-365a-5p, hsa-miR-3652, hsa-miR-8052
